Organism: Mus musculus (genes given as human orthologs)
Source: Harmonizome dataset ChEA Transcription Factor Targets 2022
Set type: transcription factor
Association: target gene-transcription factor associations from low-throughput or high-throughput transcription factor functional studies
Measurement: association by data aggregation

Genes (1764):
EID3, RUFY1, ABCC12, KCNK12, BEX1, CEP164, PPM1H, GRID2IP, CELF6, GRID2, BEST2, CACNB4, BCL11B, TNS3, VRK3, UCK2, SNAP25, MTUS2, SNRK, PRKRA, SPC24, RPRML, SULF2, RABAC1, TOP1,
PHF1, PDE2A, GCLC, RYR3, NMS, IGSF9B, RPS6KC1, CELA2A, GARNL3, ANK1, MEN1, VRK1, STK17B, IGSF10, MCPH1, SLC23A3, SEL1L, HNRNPD, DPPA3, SIPA1L1, WASF3, PLA2G6, ARMC2, LEMD1, RELN,
PGBD5, NPAS3, MYO1A, ZCCHC14, SYT6, FAM114A2, UNC45B, NOS1, CLVS1, FGF14, NFASC, EPM2A, RPS6KA1, RHBDL3, SRRM4, TAC4, LHFPL4, KDM4C, STK38, IL12RB1, BCL3, ZC3H3, BACE2, RTP3, GALNT9,
FBXW11, MKRN1, CEP170, DCTN2, RSF1, F12, PPP6C, SPRED3, SYT1, NBAS, FICD, CACNA2D2, SFXN3, CBLN3, ANGPTL3, L3MBTL4, DYSF, COL17A1, NMUR2, HCN4, EBF1, IGF2BP1, GRIN2C, ADAMTS4, VPS13C,
RRAGD, POC1B, ST18, NTRK3, FOXN4, TOR1B, PPIL1, TAOK3, PSAPL1, MTUS1, NADK, EYA2, SFI1, ARHGAP25, PPP3CA, TPK1, LGALS3, SRRM3, NPTX2, SEC14L5, CRMP1, CDK5R1, LCE1B, ESRRB, CYC1,
FUT8, CPPED1, ZNHIT3, RTP1, LMO1, PPP2R3C, MARCKS, CLK2, NOVA1, GTF3A, ZMIZ1, SLC7A10, BMPR1B, OTOR, WASF1, DMRTA2, MGAT3, NWD1, DRD3, GPATCH3, MYOD1, PRELID2, ABCB7, ATP7B, UBE2Q1,
NMRAL1, HHAT, TMEM98, BTNL2, MEGF11, COL8A1, KCNJ5, COPZ2, PEX14, NMNAT2, CAMK2B, SHPRH, WRN, PRODH, TMEM154, EPHB1, AGTPBP1, YIPF5, CPXM2, CPT1B, NACAD, SHC3, TMEM106A, RBPMS2, HRH3,
PTEN, KCNG4, PTPRN2, PTPN1, NPAS4, ATP6V1B2, SEZ6L2, FAM161A, GAS2L3, STMN2, MMP24, PPARGC1B, CCL17, MAPKAPK5, EHD4, EGR4, IRX2, ASPG, ATP2B2, BHLHE23, JPH3, ADRA2A, FSTL5, TBC1D5, METTL13,
TECPR2, MAPKAP1, SPDYA, PTCH1, CDK5R2, NLRP6, FOXA2, RXRA, CHMP6, KCNA3, CSF3R, CRIP2, SCN8A, PHIP, TSPAN9, ARID1B, TPH1, RFXAP, TMEM65, TNFRSF11A, PIK3R2, AIPL1, WDR17, SEMA6D, PIGS,
IGFBPL1, ATG9A, UBXN10, ADAMTS16, PTPN11, TNC, LPAR3, KRABD3, NCS1, VSTM2L, CMKLR1, DR1, SLC22A12, SKOR1, YPEL5, FNDC3A, CLIP3, MAT2B, TRIO, NAA35, YWHAH, PSD2, FSTL4, TTC7B, ERCC6,
FES, PTPN20, ADAM32, SOX1, RBFOX3, RIC3, KCND3, NEUROD2, RXFP3, AJAP1, PAPLN, TMEM63C, SHANK2, GLRB, ANGPTL7, CDC42EP5, ESF1, SF3A3, TRIM33, NR2F1, MAP3K7, SGCG, LIN28A, SYPL2, TMEM43,
ARHGEF38, RBM26, SH2D2A, GDAP1, CSRP1, FBXO41, LMAN1L, SALL3, RASGEF1A, PPM1D, CPXM1, MPPED1, KCNH6, LPIN1, MYT1L, IDE, ITSN2, SHISA9, FNDC1, ACVR2B, SATB1, RRAGC, PPM1L, KLHL29, COL6A5,
PAX5, TCF23, TYR, GAD1, SLC1A2, NEUROD4, CTNNB1, MAP2K5, ZMYND11, GATA2, RYR2, DOK5, KCNAB2, PARP14, POMC, SGK1, FADS1, DPP10, CYLD, PTPRU, CTDSPL, CALCB, KTN1, CTBP1, SYT3,
OMA1, SCN10A, GDAP1L1, RTN4R, EXTL1, SH3RF3, NCALD, GALC, STC2, RAB11A, KCNK9, PSMD7, LDB2, BRD4, BCAP29, CDH5, RAB12, ABCA13, LRFN2, CISD1, USP31, PTPRT, PABPC1, HKDC1, TRPC3,
CDC42SE2, ATP6V1H, TTC39B, DENND2A, MRGPRE, QRFPR, MSRA, GP5, ARAP3, KREMEN2, OSBPL3, HSBP1, WASF2, LRP1, GNA15, GRM5, SLC37A3, GPR107, ZBTB49, PRKCB, CCDC50, ARHGAP22, NPTXR, ARL4C, BRSK2,
GRIK2, CD300E, HNF1A, CCDC60, NTSR2, GABRG2, ATF3, GTPBP3, PUS3, BCKDHB, GPR158, KRT86, B3GNT2, IGSF11, DAP, PIK3R5, CDH6, HS3ST2, RDH8, B4GALT6, PHF12, COL11A2, TRIM56, LGALS2, SNRPD2,
FGG, CYP2S1, ALG14, NEO1, GSE1, WNT3A, GRID1, ETS1, FBXL16, WNT2B, BCOR, XYLT1, ACCSL, PCDHAC1, CALM1, ELAVL4, NSF, ANGPTL6, CHKA, CHD6, KPNB1, FHOD3, SERPINE3, SMARCD1, KCNS2,
PRKCA, EPC2, VGF, DCX, CSRP3, SLC29A4, ZC3H13, BLNK, PRND, EIF2AK3, SLC30A5, GLT1D1, PADI4, IL17RD, TMEM163, SEC14L3, ANXA4, ANKK1, NEK4, PODXL, PSMB2, NEUROD1, LIG4, ACSL6, EDN1,
SAMD4B, ZRANB2, ZKSCAN2, CACNA2D4, SYT14, STMN3, SHOX2, PTPRD, RPS6KA2, KIFC3, LINGO2, OTOL1, SIK2, GXYLT1, OTOA, HES2, COL16A1, VPS33A, BHLHA9, NKAIN4, L1CAM, HOPX, AGBL1, EID2, CHRNA7,
CUX2, KLF13, HNF4G, RFX3, UNC5D, PNPLA3, TMEM86B, TMEM220, SUMO1, RTN2, ERG, REST, APAF1, ANKRD34C, CNNM4, LDB1, SCNN1G, ACTL6B, SCARB1, ROPN1L, SLCO2B1, HIVEP3, PPP3R2, ARHGAP42, TMEM131,
CSTL1, SLC12A7, GABRA2, NKX2-5, MRAP, DBH, RFX4, IL34, IPO5, CHRD, RAB3D, DYRK1A, SOX21, TWIST2, NELL1, N4BP1, RELL2, KCNH7, TMPRSS13, KCNJ4, LRRN2, BARHL1, CDH4, KIF26B, ASRGL1,
ARRDC4, EFCAB7, GRM4, ZFAND2A, SH2B2, NPPB, FAM20B, SLC22A16, RPS15A, SFN, KLF7, ABCD1, NRXN1, IGSF21, TULP4, NXPH2, TMPO, ANKS6, PTGER3, PAXIP1, TJP1, PLXNB2, PSMF1, VIP, FLRT1,
CACNG1, RPS24, GALNT14, KCNH3, CDH13, USH1C, SCN11A, RPL38, CXXC5, TUSC3, SNTG1, OGDH, MKLN1, DEFA6, AMPD3, BARX2, ZSWIM6, HNRNPA3, PRDM11, KCNG1, CTBP2, OLFM4, OBSCN, SMPX, GUCY2D,
PPP2R5C, DNAJC6, TBCD, SLC33A2, PPP2R2B, ASXL1, RPS29, OTUD7A, NF2, SC5D, OSBP2, FAM170A, GPR139, LGALS9, ERCC4, CD300LF, CHRNA1, B3GALT1, SKOR2, DPYD, OLFML3, TBC1D15, CDK8, KCNMA1, SP110,
TMEM232, TUBB3, RPIA, SEMA3E, TEX264, PRUNE2, UNC79, LRIT2, NETO1, ACAP3, FIS1, PIM1, GRIK4, PCSK2, PRMT8, NEFH, PLCD4, PRM1, GRIK3, RFNG, SIPA1L3, PEBP1, TMEM115, UNC5A, GABRB3,
PPP1R3B, PRKAB1, ECE1, LRRC27, DLG2, SEZ6, GAK, CAMK2A, EDN2, TLE3, RBFA, SERPINA6, CNTN5, CBLN1, VTN, MYO16, TLL1, CALM2, SGCD, SLC32A1, HAGHL, ST6GALNAC5, MSI2, SOX4, TBC1D21,
ACVR2A, CLSTN2, OTP, TAS1R3, MANEAL, NR1H3, SPATA2, TPCN1, EPHA4, PAX2, KCNC1, SLC19A1, GP2, PRIMA1, ATP6V1E2, TTL, SLC39A3, CHRM3, PAH, OS9, ARL5B, HK2, PKDCC, SLC15A4, SNX33,
ASGR1, GPR26, ARHGAP11A, SOX14, RPL10L, RHPN2, MFAP3, IFNAR2, COPS2, LEMD2, MGAT5B, CHRNB4, PACSIN1, NME7, DYNLL2, MYO3B, FOXI2, AGPAT5, IRAK2, EVC, SYT4, MEI1, ADCYAP1, HAPLN2, TBKBP1,
MRGPRG, RNF41, TAF1B, BET1, XAB2, ANKS1B, TSPAN33, ROPN1, FAM78B, HACE1, TRAPPC9, PROM2, ZDHHC22, IQSEC1, S100G, ZC3H12A, GALNT10, SHCBP1, USP30, ASB10, XIRP2, RAB11FIP3, TLL2, ACOT11, MRPS33,
IL17RA, CACNA1D, SLC1A1, NVL, CABP7, COQ5, RTBDN, AFF3, RASSF10, RTEL1, SLC25A21, KRT76, DSCAM, KHDRBS3, KLF3, SPATA19, DBNDD2, IRF2BP2, NEDD4L, TRIM44, GPIHBP1, RAD23B, ACTRT2, DCUN1D4, CACNA1E,
TDRD6, PCDH8, PELO, PDCD1, PCSK1, STXBP4, DDX4, LRRIQ3, SYT7, QPRT, HSPA4, RBBP8, DHX35, RAB11FIP4, EXOC6B, PCDH17, SLIT1, LHX4, GNA13, TMEFF1, POLR2B, PRKCE, USE1, HOXC4, RPL17,
SEC22A, TGM4, SAR1A, NOL3, STXBP6, MAPK8IP2, SLC25A35, HERC1, PRDX3, PTHLH, DDX11, MYT1, IGFALS, ZCCHC7, LRFN5, EGLN3, MYCN, ZIC4, CRHR2, AOC1, JAKMIP1, KLK15, ABAT, KRT14, LCLAT1,
RNF32, MYO1D, ANKLE2, GNA11, ZFP90, FIG4, MMS22L, ARFGAP2, ZFP2, EFR3A, CACNA1A, CBLN2, PCDHA2, SRCIN1, NRCAM, PLCE1, MARCO, KCNJ6, AASDHPPT, IQSEC3, AMN1, SLC5A11, NRG3, MAGEA4, GHSR,
RIMS2, LARS2, CRYBA2, LRRC38, FBXL7, CHST1, CIITA, TMED9, TRIM31, SPIC, IHH, CRTAC1, ADCYAP1R1, PTPRO, GPS2, MYH7B, KIF5C, GABRD, MAP2K1, ID4, SYCP2, TTC22, TBX20, NUP210, EEA1,
LRRC4C, TRERF1, MDGA1, MAP1LC3B, WNK1, KCNK5, CSMD3, DCTN3, SCAMP5, NPEPPS, GTPBP8, CNTNAP4, TLR4, LY6H, OLFM3, PAX4, CELSR3, PLXNA4, ZXDC, TRPM3, FBXL18, SLC6A18, TUBA1C, FGFR4, VAMP3,
KCNJ15, SMARCAL1, HTR7, KAZALD1, NDUFB3, KCTD5, DIRAS2, FBLL1, MOV10, PURA, LRRC61, PPP2R2C, SLC22A23, ATXN7L1, NKX3-2, NDUFA8, GPLD1, TNR, POU3F1, MELK, PLOD3, DDX18, FBXL15, SAP30, RHBDD1,
TOM1L1, SLC6A11, YAF2, DOT1L, TRPC4AP, VIPR2, TPPP, SLC25A26, CCNF, CXADR, CHIC1, LINGO1, PPP4R4, NOVA2, CLSTN1, NFKB1, ASNS, VAV2, EMCN, H6PD, POU4F3, IGDCC4, PDE6C, JAK3, SPTLC3,
PAX8, CRHR1, SLC26A3, MRM1, GRIP2, LZTS2, PLCXD3, WDR62, RAP1GAP, RIMBP2, TRANK1, KCNA4, TMEM126B, TRPV1, TRIM67, POU3F2, MPPED2, MYH3, MRPL3, GTF2E1, SLC25A33, GPHN, SUPV3L1, SUGP2, CD300A,
LHFPL3, CTNNBL1, TRIP12, PIK3C3, DNAJC18, KANK4, OGDHL, RAPGEF2, GPR149, GRPEL1, BDNF, LONP2, CDKN1C, SCN3B, LRRN3, DAG1, ARL6IP6, TAOK2, ECEL1, EPHA8, MRAS, PPP1R9A, PMAIP1, EHMT1, NAV2,
SEMA6A, LRRTM3, SLC2A9, ABCB4, ADRB3, SYN2, APOB, KCNT1, C1QA, EIF3M, DCHS1, MOBP, NPPA, GRIN2A, CARTPT, MPG, EXOC2, DHRS7, WNT7B, SPIRE2, SLC24A2, TMEM198, UBR2, NR2F2, SERPINI2,
FRMD4A, MON1B, SMARCD3, ZFPM1, PTK2B, FOXL1, ZSWIM5, DPP6, METTL21A, SHISA6, TMOD4, KCNMB2, ADCY3, OLFML2A, JAG2, SRGAP3, PCBD1, CELF4, CXCL11, P4HTM, SORBS1, CD86, LYPD5, NMNAT3, BBX,
CPNE4, NPHP3, S1PR4, PTGIS, TRIM17, EEF1A2, MKI67, ISX, KYNU, ADCY2, ELAVL2, IFT27, SBK1, STK32B, SMAD3, SUPT16H, NELL2, FZD4, LETMD1, HPD, FBRSL1, GLRA3, PROK2, RNF114, DDX20,
LOXHD1, MKNK1, CD82, ST8SIA3, MAN2B2, CDH22, XKR7, DMRTB1, CADPS, SORCS3, CACNG5, MIOS, TBL1XR1, NLRC5, DISP2, GOLGA7B, GLRA2, LRP11, VMA22, CDH2, SPSB1, VPS13A, CEP68, SPDEF, RIMS3,
SRM, B3GAT1, GPRC5B, HDAC4, MCHR1, BASP1, NME1, FOXP1, RAD51C, INHBB, RFX8, COPS4, POU4F2, C2CD3, GTSF1L, CCL2, SGSM1, GALK2, KCNN2, EFNB3, DRD2, MRPS5, SLC31A2, KCNJ3, ENC1,
HEATR1, GPR12, UBR5, UMODL1, PDZK1IP1, NCKAP5, NPDC1, TMEM132E, NCOA2, COL9A2, TMEM229B, CAMTA1, RORA, DLGAP2, CNTNAP2, SST, TMEM200C, AP2M1, CORO1C, GRIPAP1, FAM184B, C1D, TCERG1L, OLIG3, HCN1,
FNBP1L, GET1, WDR59, KLHL26, SLC6A2, MN1, ADM, RASGEF1C, USP1, SCML2, MED11, KLF6, STX17, SGTA, EFCAB6, GLDN, BEGAIN, RTN4RL2, PRDM14, DYNLL1, SNX29, POU4F1, BEND3, CASD1, GJA9,
ARK2C, EDIL3, KRCC1, TM4SF1, CHGB, GPR6, COX10, SEC14L1, MSL1, AGAP3, CHRM2, FERD3L, TOX3, DPF2, POU2F2, XPO7, RBMXL2, ELMO1, IPO13, KDM4A, SLITRK1, MEX3B, DBX2, SORCS1, SUDS3,
CRH, ADAM29, TMEM132D, GRAMD1A, CNGA3, TBC1D2, NGDN, FOSB, OSBPL7, TMEM233, FRMD4B, ADAMTSL1, VPS37B, SCRT1, AMPH, ID3, ANKRD33B, HNF4A, LGR6, SLC26A7, PCDH9, TBC1D22A, VAT1L, GRIA1, RPL11,
SLC26A9, CEP70, PRDM12, SLC7A14, KLHDC8A, BSX, SOD3, ENHO, FABP6, UNC5CL, ATP6V0A1, RABEP2, EPHA10, STK32C, COPS6, AFF1, NRSN1, LRRC4, THOC5, CD28, FOXO6, PRDM13, NXPH1, ARAP2, RSU1,
TMEM151B, KNCN, KATNA1, CPEB3, SUCLG1, SOD2, ADARB2, LETM2, BCAT1, MED13L, CRY1, METTL22, SCRT2, E2F2, CDKN2B, RIPPLY3, GTF3C4, CDK5, TBX21, ANKRD42, GCHFR, ETNK1, ANKAR, NPM1, SULT4A1,
JRK, SH3KBP1, PDYN, RIMS4, IQCF3, FPGT, INSM1, TLR9, PNMA2, CYB5R4, TBXAS1, PPFIA2, PRKAR2A, COL6A6, NEK11, U2AF1, CELF3, BTBD9, BRD1, VSTM2B, HRH2, TRIM26, MYL2, CYP1A2, TSEN54,
PRDM2, KLC1, STARD13, ENOX1, AP3B2, CACNG3, SCEL, CTIF, FOXK1, PUS7L, NTRK2, GLI3, IQCJ-SCHIP1, C1QL2, WDR1, SLC9A9, DLGAP1, SPACA3, PRR5L, SIGLEC5, MYO18B, ZFYVE19, SRD5A1, NR4A1, TMEM121,
PITPNM2, RPH3A, SYT17, SPATA6, DNM1, ORC5, NOS3, TMEM128, MMP16, SKA1, AQP11, WBP2NL, ACBD6, DLK1, STX2, SYP, GLRA1, PLEKHF2, NTM, TBX15, TTC9B, MAMDC2, LRRC9, QSOX2, CPN1,
TNNI3K, B3GNT1, GBX1, BANF2, TRIM32, SEC23IP, RIPK3, NR2E1, PLRG1, LRCH2, TMEM174, KCNC2, LRCH4, RBP7, PSMB1, GSG1L, ADRA2C, ELFN2, LYPD6B, UNC80, MAP3K9, BID, LSM5, SDSL, GALR1,
ASXL3, G3BP1, RYBP, AAAS, RUNDC3A, LYPD1, TRMT61A, E2F7, PLAT, LGR5, CRELD2, PIAS3, MATN1, PPP1R13L, SBF2, TERF2IP, FOXE1, UCN, TMEM132C, CCDC13, CELF2, UBL4B, CIDEA, AHI1, ARHGAP5,
LHX2, ASTN1, LRRC23, GRM3, GNAO1, CHGA, MEIS3P1, NRXN3, SLC8A2, NPTX1, ROBO1, ACSF3, SIK1, MFNG, WWTR1, KLHL3, HSPA9, SHISA7, LOXL4, TBX19, HCRT, COL18A1, EFNA2, DLGAP3, REEP2,
RPLP1, SLC9A7, RBMY1A1, TMEM145, PLEKHB2, FBLN2, TMEM179, CACNG2, ABCC4, DACT3, QTRT1, DTWD2, DGKZ, SP6, SV2B, RBFOX1, MAGI2, LRTM2, FMN2, ARID1A, KLHL7, STX1A, GRIK5, IL20RA, SPNS3,
GLI2, BCAN, YIF1A, GHITM, CCDC158, UBE2QL1, USP47, CPLX2, VWC2L, CES5A, NEFL, TSEN15, NDUFA5, RFXANK, GAS2L2, CDH8, MAPK8IP1, OTOP3, DGKG, GCC1, GRB10, PTF1A, ZMAT3, PZP, PIP5K1B,
S1PR1, SESN2, ZFAT, DYTN, TCF4, EPHA5, KRAS, ZC3H10, NSUN2, CHRM4, CACNA1I, MED10, HES3, NANOG, HLX, TUBGCP4, OPCML, ZFP64, TSN, TBC1D30, PDCD6IP, SMPD3, MYLK2, CCNC, ACTA1,
INA, CPNE9, CAMK2N2, LHX5, ARHGEF11, GNS, ASTE1, IL10RB, LRRC15, PCDH1, MCMBP, SLC35H1, ZMYND8, SYT2, OAF, STAC, NCLN, RNF7, EPS8L1, FOXG1, HTR5A, PARM1, CTNND2, PCDHB1, PPP1R14C,
ENPP7, PRKD1, SFXN5, HTR3A, SH3BP5L, DPYSL5, JPH4, PIWIL1, N4BP3, ERC2, KLHL32, YY1, KCNH8, GPATCH1, KRT10, USP7, TIAL1, IPCEF1, CACNA1H, KCND2, NFKB2, SERP2, CNNM1, ST6GALNAC3, DNMT3A,
KLF5, CCNA1, MYD88, RIOK2, SACK1D, ABHD5, ST8SIA5, DBR1, PCLO, CYB5R5, GAN, IPMK, EXOC4, PRLR, RHCG, CNRIP1, NRG2, CHST8, OPA3, IL27RA, TRAF3IP2, KCNK2, SLC17A6, KLHDC7A, UBTD2,
NEUROG3, CDH26, NSUN7, TCF19, ALB, MC3R, DHDDS, CYP46A1, EXTL3, DNAJB5, SYT9, GOLGB1, CBLN4, SMYD3, APLP1, SPON1, HES1, AHDC1, CD163L1, SEMA4F, HCN2, WSCD1, CRY2, SNCB, OMG,
FBXL17, FITM2, THY1, RRS1, STYXL1, CCDC33, PNKD, GALNT13, CTXN2, CRADD, TMEM150C, PHOX2A, TIPE3, PROC, GAPT, ONECUT2, API5, MSMB, SLC1A7, PAPOLA, CNOT4, COL22A1, MTBP, ALK, HMGB4,
LRP3, SLC8A3, NAV3, APRT, ZMYM4, ABHD4, TNFSF13B, CDR2L, DHRS3, HIPK3, ABCC10, GSX1, RAD51, SEC16B, SRPK1, RAPGEF1, KY, PHF21B, MCTP2, SLC28A3, MORC3, GNG4, SPATA18, SLC12A5, ONECUT1,
TMEM18, CYP26B1, CCNB2, RAP2A, CHCHD3, TOR2A, GIT1, ZFYVE1, GSTT4, PRDM16, MYO5B, RAC2, CADM3, KCNIP1, KCNC3, TCEA3, NRG1, LRRC4B, CD2, BST1, TEX101, ARHGEF10L, ARHGEF12, RAF1, SUCNR1,
RGR, FOXB1, SUCLA2, MTMR3, PBX3, CUZD1, NEFM, PPM1E, HTR1F, GAD2, SETD4, WARS2, TMEM132B, TACR1, IL4, CALB1, STAMBP, RAMP2, CPZ, ANKHD1, TMCC1, ADRA1D, MLLT1, ARHGEF16, TMC1,
EFNA5, SLC18A3, SIX6, CADM2, TM9SF3, ABLIM3, DPYSL4, MANF, PEX5L, GJA1, LHFPL5, CASC3, CALN1, NXPH3, PLCH2, WDR7, HTR1A, TRIM9, ANGPT4, LRFN3, TUSC2, GFI1B, TPRA1, SATB2, VWA5B1,
MRAP2, BTBD19, BARHL2, HTR6, BUB3, DLGAP4, TMEM41A, TMEM229A, TRPM2, FMO4, DAPK1, UTRN, GPR3, XKR4, PCDH15, ALKBH4, NAGPA, BIK, SLC16A5, OTOP2, ARPC1A, MED27, HOMER2, FXYD6, TTI1,
SRF, ABCD2, RNF167, KIF26A, GJB5, ATL1, PDE7B, DAB1, AARS2, CFP, PIK3AP1, USP42, UBE2E1, CYYR1, ST3GAL4, PHYHIPL, RESP18, SLC14A1, GABARAPL2, MAD1L1, DYRK3, COL4A2, CIMAP1C, RNF125, CYP1B1,
TRAF1, PI4K2B, MAPRE3, MAFG, MTMR9, PNPLA5, FAM151A, RWDD3, AMY2B, MCM2, SLC5A5, NRXN2, LIPI, OLFM1

Gene list: REST-21632747-MESCS-MOUSE
Study: PMID:21632747
